corticospinal tract morphogenesis (GO:0021957)
Rattus norvegicus, miEAA, GO Annotations indirect mature

microRNAs (9):
rno-miR-141-3p, rno-miR-192-5p, rno-miR-200a-3p, rno-miR-200b-3p, rno-miR-200c-3p, rno-miR-215, rno-miR-429, rno-miR-93-5p, rno-miR-9a-5p
